Structure: vulB1
Species: Caenorhabditis elegans
Database: Alliance of Genome Resources curated wild-type expression
Description: adult vulval toroid cell, B1, formed by fusion of precursors of lineage names P5.papa and P7.ppap.
Identifier: WBbt:0006763
Parent terms: is a vulval cell
Child terms with annotated genes: vulB1 posterior (2); vulB1 anterior (1)

Genes expressed here (62):
- nhr-67 (Nuclear hormone receptor family member nhr-67): (Nematoda Life Stage, in situ reporter) PMID:17465684
- unc-70 (Spectrin beta chain): (Nematoda Life Stage, expression assay) PMID:37396793
- mrp-1 (ABC-type glutathione-S-conjugate transporter): (Nematoda Life Stage, in situ reporter) PMID:15983401; (Nematoda Life Stage, in situ reporter) PMID:8947035
- daf-12 (Nuclear hormone receptor HR3;Nuclear hormone receptor family member daf-12): (Nematoda Life Stage, in situ reporter) PMID:10859169
- sqv-1 (UDP-glucuronate decarboxylase): (Nematoda Life Stage, immunohistochemistry) PMID:12391314
- dpy-31 (Zinc metalloproteinase dpy-31): (Nematoda Life Stage, in situ reporter) PMID:15579684
- grl-15 (Ground-like domain-containing protein): (Nematoda Life Stage, in situ reporter) PMID:17076889
- sqv-7 (UDP-sugar transporter sqv-7): (Nematoda Life Stage, immunohistochemistry) PMID:12391314
- ins-7 (Insulin-like peptide 7;putative insulin-like peptide beta-type 4): (Nematoda Life Stage, in situ reporter) PMID:11274053
- lin-36 (Protein lin-36): (Nematoda Life Stage, in situ reporter) PMID:10393123
- src-1 (Tyrosine protein-kinase src-1): (Nematoda Life Stage, in situ reporter) PMID:12527374
- grl-10 (Ground-like domain-containing protein): (Nematoda Life Stage, in situ reporter) PMID:17076889
- cdf-1 (Cation diffusion facilitator family protein 1;Zinc transporter 1): (Nematoda Life Stage, in situ reporter) PMID:12015965
- unc-73 (CRAL-TRIO domain-containing protein;DH domain-containing protein;Rho guanine nucleotide exchange factor 26;Triple functional domain protein): (Nematoda Life Stage, in situ reporter) PMID:9529254
- mab-20 (Semaphorin-2A): (Nematoda Life Stage, in situ reporter) PMID:10648234
- csk-1 (Serine-threonine/tyrosine-protein kinase catalytic domain-containing protein;Tyrosine-protein kinase csk-1): (Nematoda Life Stage, in situ reporter) PMID:12527374
- ceh-2 (Homeobox protein ceh-2): (L4.6 larva Ce, in situ reporter) PMID:26066484; (L4.4 larva Ce, in situ reporter) PMID:26066484; 9 more
- dab-1 (PID domain-containing protein): (Nematoda Life Stage, in situ reporter) PMID:14630941
- eor-2 (EOR-2): (Nematoda Life Stage, in situ reporter) PMID:12130541
- sca-1 (Calcium-transporting ATPase): (Nematoda Life Stage, immunohistochemistry) PMID:11167007
- baz-2 (Bromodomain adjacent to zinc finger domain protein 2): (Nematoda Life Stage, in situ reporter); (Nematoda Life Stage, in situ reporter) PMID:10850666
- nck-1 (NCK (Non-Catalytic region of tyrosine Kinase) adaptor protein family): (Nematoda Life Stage, in situ reporter) PMID:21443870
- rabi-1 (GDP/GTP exchange factor Sec2 N-terminal domain-containing protein): (Nematoda Life Stage, in situ reporter) PMID:11997343
- mig-2 (Ras-related C3 botulinum toxin substrate 1;Signal recognition particle protein): (Nematoda Life Stage, in situ reporter) PMID:9298900
- sel-2 (Putative neurobeachin homolog): (Nematoda Life Stage, in situ reporter) PMID:17215302
- dre-1 (F-box domain-containing protein;F-box protein dre-1): (Nematoda Life Stage, in situ reporter) PMID:17336909
- itr-1 (Inositol 1,4,5-trisphosphate receptor itr-1): (Nematoda Life Stage, in situ reporter) PMID:10499793
- hda-1 (Histone deacetylase 1): (Nematoda Life Stage, in situ reporter) PMID:23797102
- gpb-1 (Guanine nucleotide-binding protein subunit beta-1;WD_REPEATS_REGION domain-containing protein): (Nematoda Life Stage, immunohistochemistry) PMID:8752216
- alx-1 (Apoptosis-linked gene 2-interacting protein X 1): (Nematoda Life Stage, in situ reporter) PMID:16236769
- noah-1 (uncharacterized protein): (L4.5 larva Ce, expression assay) PMID:32636811; (L4.4 larva Ce, expression assay) PMID:32636811
- dhs-31 (C-factor): (Nematoda Life Stage, in situ reporter) PMID:14516686; (Nematoda Life Stage, in situ reporter) PMID:19104047
- vang-1 (Vang-like protein): (Nematoda Life Stage, in situ reporter) PMID:18724937
- smp-1 (Sema domain-containing protein;Semaphorin-1A): (Nematoda Life Stage, in situ reporter) PMID:15936335
- plx-1 (Sema domain-containing protein): (Nematoda Life Stage, in situ reporter) PMID:15936335; (Nematoda Life Stage, in situ reporter) PMID:11959816; 1 more
- lin-25 (Protein lin-25): (Nematoda Life Stage, immunohistochemistry) PMID:9806929
- sym-1 (Leucine-rich repeat-containing protein let-4): (L4.4 larva Ce, expression assay) PMID:32975517; (L4.5 larva Ce, expression assay) PMID:32975517
- F44B9.5 (Lipid droplet-regulating VLDL assembly factor AUP1 homolog): (Nematoda Life Stage, in situ reporter) PMID:11997343
- vab-10 (Calponin-homology (CH) domain-containing protein;GAR domain-containing protein;Microtubule-actin cross-linking factor 1;Nesprin-1;Spectrin beta chain): (Nematoda Life Stage, expression assay) PMID:37396793
- spc-1 (Spectrin alpha chain): (Nematoda Life Stage, expression assay) PMID:37396793
- par-3 (PDZ domain-containing protein;Partitioning defective protein 3): (Nematoda Life Stage, immunohistochemistry) PMID:15151982
- cdh-3 (Cadherin-3): (Nematoda Life Stage, in situ reporter) PMID:9012534
- egl-18 (Putative transcription factor egl-18): (Nematoda Life Stage, in situ reporter) PMID:14975731; (Nematoda Life Stage, in situ reporter) PMID:12399309
- lpr-3 (Lipocalin domain-containing protein): (L4.5 larva Ce, expression assay) PMID:32636811
- grl-4 (Ground-like domain-containing protein): (Nematoda Life Stage, in situ reporter) PMID:17076889
- cht-3 (Chitinase-like protein C25A8.4): (Nematoda Life Stage, in situ reporter) PMID:11997343
- let-60 (Ras protein let-60): (Nematoda Life Stage, in situ reporter) PMID:9533963
- grd-5 (Ground-like domain-containing protein): (Nematoda Life Stage, in situ reporter) PMID:17076889
- let-413 (PDZ domain-containing protein;Protein Scribble homolog let-413): (Nematoda Life Stage, immunohistochemistry) PMID:10878806
- lin-11 (Protein lin-11): (Nematoda Life Stage, in situ reporter) PMID:11546744; (Nematoda Life Stage, in situ reporter) PMID:19104047; 1 more
- sma-1 (Spectrin beta chain): (Nematoda Life Stage, expression assay) PMID:37396793
- evl-20 (ADP-ribosylation factor-like protein 2): (Nematoda Life Stage, in situ reporter) PMID:12015966
- rcan-1 (Calcipressin-like protein): (Nematoda Life Stage, in situ reporter) PMID:12684004
- sur-2 (Mediator of RNA polymerase II transcription subunit 23): (Nematoda Life Stage, in situ reporter) PMID:7557379
- best-13 (Bestrophin homolog 13): (L4.2 larva Ce, in situ reporter) PMID:26066484; (adult Ce, in situ reporter) PMID:26066484; 8 more
- nid-1 (Nidogen): (Nematoda Life Stage, immunohistochemistry) PMID:11071916
- ins-4 (putative insulin-like peptide beta-type 1): (Nematoda Life Stage, in situ reporter) PMID:11274053
- nas-37 (Zinc metalloproteinase nas-37): (Nematoda Life Stage, in situ reporter) PMID:15539494
- eor-1 (C2H2-type domain-containing protein;Zinc finger protein): (Nematoda Life Stage, in situ reporter) PMID:12130541
- egl-26 (Egg-laying defective protein 26): (L4.6 larva Ce, in situ reporter) PMID:26066484; (L4.9 larva Ce, in situ reporter) PMID:26066484; 8 more
- pop-1 (Protein pop-1): (Nematoda Life Stage, immunohistochemistry) PMID:9458047
- rfl-1 (NEDD8-activating enzyme E1 catalytic subunit): (Nematoda Life Stage, in situ reporter) PMID:19528325

Further genes annotated to more specific terms (2):
- mab-5 (Homeobox protein mab-5)
- nhr-57 (Nuclear hormone receptor family member nhr-57)
